# ANHX (anomalous homeobox)

Organism: Homo sapiens
Source: ChEA3 tissue library, lymphatic
Content: genes co-expressed with the factor in samples of this tissue

Co-expressed genes (300):
RPS18P9, RPL3P7, CSH1, PAX1, AC016708.2, SLC46A2, LSM3P3, OR7E122P, COL26A1, ADA, S100A14, FAM163A, FOXD4L3, FOXN1, ASCL1, RP1-37N7.5, EPX, FOXO6, DEFA6, NAT14, AC104389.2, HS3ST6, NNAT, AGTR2, PRKCG,
CCL25, ZBED2, KRT32, PSMB11, NEUROD6, RP11-872D17.8, ATP6V1G1P3, PTCRA, DLEU7, GAL3ST4, CRIPTO, FATE1, CAPN6, KRT31, GJB6, SMPD3, CHRM2, KRT19P1, CYP26B1, TBATA, ST8SIA2, STMN1, CD8B, HES3, NPM1P47,
IL36A, C22orf31, OLFM3, CIB2, CBX2, CD1B, GRAP2, CLEC2L, EMILIN3, SIX2, TRBV4-1, NPPC, SLIT1, PLEK2, NTF4, JPH1, AC255093.1, DMRT2, TMEM72, CYMP, CST4, MTA3, AC019097.7, RPS17P8, COL27A1,
FBXL12, SRY, RPL12P38, CD1A, UHRF1, CDT1, TERT, UBE2SP1, GNG13, GPC2, KRT5, RPL31P41, SAMD1, GNA15, SIVA1, HMGN2, GPR31, TRBV4-2, KREMEN2, SLC29A1, SLC35F3, PAFAH2, CAPSL, KRT17P3, SSBP3,
RPL4P5, TYMS, AQP3, AC004231.7, PPP2R3B, TRBV4-3, COL17A1, NKAIN4, RPSAP44, CALN1, H1-10, RAB42, RP1-232L24.2, GAS2L1P1, EPHB6, ITM2A, AC108925.1, CLEC1A, TRBV5-1, CD3G, MEST, TRBV12-4, CCL19, LMNB1, DDR1,
PPP1R1C, NXPH2, ELOVL4, ADORA2A, LETM1, HMGB2, FKBP4P2, MCM7, TRBV6-3, TP63, HMGB1, PTK7, RGS10, MAL, SSTR3, TSC22D1, PLTP, LY6H, TRBC2, RPL31P28, NUCB2, HADH, CCDC8, PI4KAP1, SH2D1A,
CD1E, LDHAP3, HSPE1P20, PNMA8B, CD3D, HMGN2P17, LRRC14B, CD3E, ACTG1, PDYN, PCNA, ZNF750, RP13-824C8.2, RP11-305F5.2, GTF3C5, SIT1, CCNB2, DEFA8P, PEX5, CBFA2T3, ELFN1, TPT1P14, MCM6, HDAC7, SMIM24,
ACTG1P22, RNASEH2B, PRSS16, TSLIG3B, CTB-60B18.23, GLI2, EVPLL, TRBV9, EPHA1, GRSF1, HNRNPA0, WNK2, MYOD1, PSIP1, SLC7A3, TRBV6-1, CCR9, DCK, STOX1, PVRIG, RALY, MAGEL2, KIF22, RP11-548N1.1, CTCF,
CD1C, RPL23AP14, STMN3, ENTHD1, ILF2, RAG2, HDAC2, PPP1R14BP3, TPT1, HLA-DRB7, MPO, PKP1, CHRND, NRK, H2AZ2, PITHD1, LIN28B, CD4, SSRP1, TPX2, RP11-163G10.2, IL17REL, MROH2A, E2F2, TRBV12-3,
RPL29P19, DLGAP5, RHPN1, MAPK4, KPTN, SCN2B, SEPHS1, ZNF444, CPAMD8, ABCD3, MZB1, THEMIS, PKDCC, LBR, TUBB, ARHGAP42, MFSD2B, ARHGAP19, CRYGN, AC015977.5, MAD2L1, NAPA, RP11-810P12.1, TRIM28, AC104534.3,
AC004987.9, HMG20B, EPHX2, DUT, ALYREF, TRBV20-1, CLDN19, CDC20, DHFR, LRRC17, PTN, NREP, H2AX, HNRNPA1, SH3TC1, LDHB, PRG2, DSC3, HIRA, ADGRG2, ARHGAP33, LZTFL1, MTRFR, GAL3ST3, CALM3,
PLXDC1, APBB1IP, RPL7P58, CNTNAP2, TRAV2, SMARCA4, TRBV6-6, TRBV6-2, PABPC4L, RP11-254G11.1, LCK, HNRNPD, RBBP4, CDH3, CDCA7, LUC7L2, ATXN10, PRL, RP11-429H5.1, ANP32AP1, UGP2, PTP4A2, HDGF, PRPF19, HNRNPL
